# ZNF383 (zinc finger protein 383)

Organism: Homo sapiens
Source: ChEA3 tissue library, retina
Content: genes co-expressed with the factor in samples of this tissue

Co-expressed genes (300):
ZNF571, ZSCAN30, ZNF675, ZNF506, APOL4, CYB5R4, TMEM182, TOGARAM2, ORC4, ACSM2A, HELB, MYLK3, FBXO15, XAF1, CCDC122, SCIMP, FAM47E, TMEM212, C4orf36, CFAP54, DNAH3, SLC35E3, ANKLE1, LINC02898, ANKRD20A19P,
NFX1, OLA1P3, CYSLTR1, PCDHA4, FCRL5, ZNF670-ZNF695, SHC4, CFAP69, GRAMD4P3, GNRHR2, ALG11, L2HGDH, SPTLC3, AL023806.1, PPIAL4G, RP11-153M7.3, CCDC30, ACSM2B, LIMS3, SULT1B1, ZNF519, MTND5P32, ATP9B, REXO1L1P, AC079753.4,
RP11-159F24.2, SHISA9, GOLGA2P11, CTC-281F24.3, KLRD1, RP11-307A17.2, INO80C, NECTIN4-AS1, GBP4, CYB5R5, REL, MTRFR, HHLA1, MORC4, VWA3B, ZNF493, SLC9A4, POTEC, MYORG, MUC3A, CYP46A1, GSTO2, OR4A14P, ZNF562, TMC2,
WTIP, GYG2P1, WHAMMP2, PARP15, SPINK1, FBXO24, CCDC144A, CCDC169, CCDC125, HHLA2, ZNF19, AC073065.3, KCNMB1, SLFN12L, NAALADL2, HNRNPA1P54, GABRP, TCAF2, FIRRM, TBC1D8B, OPHN1, WDPCP, TNFRSF9, AL138479.3, IQCF3,
HYKK, RP11-526A4.1, CD1A, KCNJ15, ERVW-1, SCGB3A2, DYNAP, CFAP92, KPNA5, AKR1B15, GLIPR1L2, PTPRC, ANKRD26P1, NXNL2, RPL3L, ZNF480, MAB21L3, TPM3P9, FSIP2, ASTN2, RP11-74M13.4, KATNAL2, KLF8, C12orf76, TAC4,
ZNF585B, ANKRD36BP2, CORIN, TPH2, C16orf54, ZKSCAN3, PNLIPRP1, HTN1, PLA2G7, PPP5D1P, KLHL33, KIR3DX1, ABCC9, TPTEP1, RP11-1217F2.17, STK33, SPATA6L, VNN3P, EFHC1, ASB3, ZC3H11D, THUMPD1, AL356289.1, RP11-455G16.1, C4BPB,
FRK, KCNV1, ARHGAP15, SFT2D2, CPN2, MTCO3P13, AL596220.1, WHAMMP3, WFDC11, MX2, ZNF630, ALPK1, ATP5F1AP10, HTN3, GPR82, POTEB, EPPIN, RP11-566K19.12, CHST12, RP5-1000K24.2, FAR2P1, CMSS1, SKINT1L, FGF13, TEX9,
MOSPD2, LCLAT1, ABO, OR7E94P, CASP10, ATP10B, RP11-536C10.3, UTS2B, ADAM32, SRD5A1, CNR2, SHISAL2A, SIGLEC8, SLC19A3, MYOM3, PGBD2, ODF2L, MGAT4C, AC008072.1, HERC2P8, C5AR1, POU2AF1, HERC2P5, KYNU, ADAMTS4,
ZNF44, FAM228B, AC004980.9, RP11-504P24.3, FAM221A, FOXL2NB, SCIN, GRIN2B, BTNL9, CYP2C9, TMPRSS11BNL, ACADSB, SPC25, ACKR2, HLA-L, AC009299.4, RP11-402K9.1, CFAP251, RPL23AP82, MACC1, EPB41L4A, MS4A2, LINC00680, MROH7, IGFL2,
ARHGAP28, SIGLEC10, CLEC4E, GALR1, TRPM8, RP11-749H20.3, ZNF347, CLN5, RP11-9J18.1, OR11A1, COL28A1, ZNF773, MTND6P14, OLR1, TTC34, XKR9, CRYBB2P1, KCNJ6, LRRC74B, SFTPB, ABHD12B, SLC38A6, ANXA13, FCGR2B, SLC11A1,
ANKRD20A3P, OR7A5, CTD-2311M21.2, PATE4, MCOLN2, NPAP1, FCAR, INTU, LST1, HYAL4, TESPA1, TRPV3, SEL1L2, LILRB4, CACNB4, AP4S1, ADAM29, IFIT2, ADGRF1, C10orf53, TIGIT, ITK, RPS6KA5, GSTM2, MUC17,
LHFPL5, MS4A10, PIK3C2G, TMEM236, SPN, TMEM45A, PMM2, SUCLG2P4, FAM241A, ANKRD20A8P, EFCAB5, TCF23, UGT2B15, CCT6B, NEDD4, LDHAL6CP, RHOH, ZDHHC15, SEC14L6, ASB4, HLA-DQA1, USP33, TDRD12, FTO, KCNE4
